Relations of Homo sapiens SLC6A8 in curated interaction databases, through Pathway Commons

SLC6A8 interacts with AFDN (BioGRID) [PMID 34079125]; AGTR1 (IntAct/BioGRID) [PMID 26186194, 28514442, 33961781]; ARF6 (BioGRID) [PMID 34079125]; B3GAT1 (BioGRID) [PMID 34079125]; BCAP31 (BioGRID) [PMID 34079125]; BDKRB1 (IntAct/BioGRID) [PMID 28298427]; C11orf52 (BioGRID) [PMID 34079125]; C5AR1 (BioGRID) [PMID 33961781]; CANX (BioGRID) [PMID 35271311]; CAV1 (BioGRID) [PMID 34079125]; CD59 (HPRD) [PMID 12219031]; CDC42 (BioGRID) [PMID 31871319]; CDS2 (BioGRID) [PMID 35271311]; CFTR (IntAct) [PMID 36012204]; CHRM5 (IntAct/BioGRID) [PMID 28298427]; CKAP4 (BioGRID) [PMID 34079125]; CMTM5 (BioGRID) [PMID 33961781]; COX8A (BioGRID) [PMID 34079125]; CXADR (BioGRID) [PMID 34079125]; DHFR2 (BioGRID) [PMID 34079125]; DIRAS3 (BioGRID) [PMID 34079125]; DNAJC5 (BioGRID) [PMID 33957083]; DNAJC5B (BioGRID) [PMID 33957083]; EBAG9 (BioGRID) [PMID 34079125]; ELOVL5 (BioGRID) [PMID 34079125].
SLC6A8 interacts with ERGIC1 (BioGRID) [PMID 34079125]; EZR (BioGRID) [PMID 34079125]; FLOT1 (BioGRID) [PMID 34079125]; FLT4 (IntAct/BioGRID) [PMID 35384245]; FPR1 (BioGRID) [PMID 33961781]; FPR2 (BioGRID) [PMID 33961781]; GCGR (BioGRID) [PMID 33961781]; GJA1 (BioGRID) [PMID 34079125]; GJD3 (BioGRID) [PMID 34079125]; GPR17 (BioGRID) [PMID 33961781]; GRPR (IntAct/BioGRID) [PMID 28514442, 33961781]; HSD17B11 (BioGRID) [PMID 34079125]; HSD3B7 (BioGRID) [PMID 34079125]; ILVBL (BioGRID) [PMID 33961781]; KCNK3 (IntAct) [PMID 36012204]; KRAS (IntAct/BioGRID) [PMID 30194290, 34079125]; LAMP1 (BioGRID) [PMID 34079125]; LAMP2 (BioGRID) [PMID 34079125]; LAMP3 (BioGRID) [PMID 34079125]; LAMTOR1 (BioGRID) [PMID 34079125]; LMAN1 (BioGRID) [PMID 34079125]; LYN (BioGRID) [PMID 34079125]; MARCKS (BioGRID) [PMID 34079125]; NRAS (IntAct/BioGRID) [PMID 30194290, 30639242]; NT5E (IntAct/BioGRID) [PMID 26186194, 28514442, 33961781].
SLC6A8 interacts with NTSR1 (BioGRID) [PMID 33961781]; OCIAD1 (BioGRID) [PMID 33961781]; OCLN (BioGRID) [PMID 34079125]; OTULINL (BioGRID) [PMID 31056421]; PANX1 (BioGRID) [PMID 34079125]; PRKACA (BioGRID) [PMID 33957083]; PTDSS1 (BioGRID) [PMID 35271311]; PTGIR (IntAct/BioGRID) [PMID 28514442, 33961781]; RAB11A (BioGRID) [PMID 34079125]; RAB2A (BioGRID) [PMID 34079125]; RAB35 (BioGRID) [PMID 34079125]; RAB3B (BioGRID) [PMID 34079125]; RAB4A (BioGRID) [PMID 34079125]; RAB5A (BioGRID) [PMID 34079125]; RAB5C (BioGRID) [PMID 34079125]; RAB9A (BioGRID) [PMID 34079125]; RAC1 (BioGRID) [PMID 31871319]; RAC2 (BioGRID) [PMID 31871319]; RAC3 (BioGRID) [PMID 31871319]; RHOA (BioGRID) [PMID 31871319]; RHOB (BioGRID) [PMID 31871319, 34079125]; RHOC (BioGRID) [PMID 31871319]; RHOD (BioGRID) [PMID 31871319]; RHOF (BioGRID) [PMID 31871319]; RHOG (BioGRID) [PMID 31871319].
SLC6A8 interacts with RHOH (BioGRID) [PMID 31871319]; RHOJ (BioGRID) [PMID 31871319]; RHOQ (BioGRID) [PMID 31871319]; RHOU (BioGRID) [PMID 31871319]; RHOV (BioGRID) [PMID 31871319]; RND1 (BioGRID) [PMID 31871319]; RND2 (BioGRID) [PMID 31871319]; RND3 (BioGRID) [PMID 31871319]; RPN1 (BioGRID) [PMID 34079125]; RPN2 (BioGRID) [PMID 34079125]; RPS6KA2 (BioGRID) [PMID 31678930]; SEC61B (BioGRID) [PMID 32788342, 34079125]; SEC62 (BioGRID) [PMID 34079125]; SLC22A4 (BioGRID) [PMID 33961781]; SLC26A6 (BioGRID) [PMID 33961781]; SLC31A2 (BioGRID) [PMID 33961781]; STX4 (BioGRID) [PMID 34079125]; STX6 (BioGRID) [PMID 34079125]; STX7 (BioGRID) [PMID 34079125]; TCTN3 (IntAct/BioGRID) [PMID 26638075]; TGOLN2 (IntAct/BioGRID) [PMID 29568061, 35696571]; TLCD5 (BioGRID) [PMID 33961781]; TMEM17 (IntAct/BioGRID) [PMID 26638075]; TMEM216 (IntAct/BioGRID) [PMID 26638075]; TMEM41B (BioGRID) [PMID 30352685].
SLC6A8 interacts with TMEM67 (IntAct/BioGRID) [PMID 26638075]; TMT1A (BioGRID) [PMID 34079125]; TNFRSF10C (BioGRID) [PMID 33961781]; TOP3B (BioGRID) [PMID 35748872]; TPRA1 (IntAct/BioGRID) [PMID 28514442, 33961781]; TRIM67 (BioGRID) [PMID 36215168]; YIPF3 (IntAct/BioGRID) [PMID 28514442, 33961781]; ZFPL1 (BioGRID) [PMID 34079125].